Organism: Homo sapiens
Source: Harmonizome dataset COMPARTMENTS Text-mining Protein Localization Evidence Scores
Set type: cellular component
Association: protein-cellular component associations from automated text-mining of biomedical literature
Measurement: association by text-mining

Genes (47):
NUCB1, SLC35A3, SLC35A1, AGPAT3, HS6ST2, SLC35A2, SLC35D2, SLC35B4, GOLIM4, SLC35B2, ENTPD5, LALBA, HS6ST1, CASD1, LRP10, ATP2C1, ENTPD1, NOSIP, FUT8, ENTPD8, UAP1, B4GALT6, MAN2A1, ENTPD3, ATP7A,
ATOX1, UGDH, GIPC1, GCNT1, SORL1, ATP7B, TAP1, STX5, STX3, HAND2, DNAH8, STX2, SLC17A5, ABCC1, NSF, ATP2A1, APC, ZEB1, IDH1, MGAT4C, BACE1, NOTCH1

Gene set: golgi lumen
The volume enclosed by the membranes of any cisterna or subcompartment of the Golgi apparatus, including the cis- and trans-Golgi networks. (Gene Ontology, GO_0005796)
